Gene list: hindbrain
Species: Homo sapiens
Database: Harmonizome dataset TISSUES Curated Tissue Protein Expression Evidence Scores
Description: The posterior of the three primary divisions of the developing vertebrate brain or the corresponding part of the adult brain that includes the cerebellum, the medulla oblongata, and in mammals the pons and that controls autonomic functions and equilibrium. (BRENDA Tissue and Enzyme Source Ontology, BTO_0000672)
Set type: tissue
Association: protein-tissue associations by integrating evidence from manual literature curation
Measurement: association by literature curation

Genes (885):
AAK1, AAMDC, ABHD12, ABHD17A, ABHD17AP1, ABHD6, ABI1, ABL1, ABR, ACADVL, ACAP1, ACHE, ACOT4, ACOT7, ADAM11, ADAM22, ADAMTS18, ADCYAP1R1, ADGRB3, ADGRF3, ADRA1A, AFAP1L2, AFF2, AHRR, AK9,
AKAP8, ALDOC, ALPL, AMER2, AMER3, AMPH, AMT, ANKH, ANKRD28, ANKRD34A, ANKS6, AP3B2, APBB1, APOD, APOE, APP, ARF1, ARF3, ARF4, ARHGAP22, ARHGAP5, ARK2C, ARL5A, ARSB, ASAH1,
ASB16, ASIC4, ASPHD2, ATAD1, ATAD2, ATF3, ATL2, ATP1A1, ATP1B3, ATP2A2, ATP5F1E, ATP5MG, ATP6V0E2, ATP6V1A, ATP6V1D, ATP6V1E1, ATP8B2, ATXN1, AUP1, AVPI1, AVPR1B, B4GALNT4, B4GALT5, BABAM1, BAP1,
BARHL1, BBOF1, BBOX1, BCL2L2, BEND6, BEX3, BICD1, BKGD, BLVRB, BMP10, BOLA1, BROX, BRPF1, BTN2A2, C14orf132, C15orf61, C1orf174, C1QC, C1QTNF3, C2CD5, C9orf72, CA10, CA8, CABP1, CACNA1A,
CACNA2D1, CACNG2, CACNG3, CACNG8, CALB1, CALB2, CALCRL, CAMK4, CANX, CAP1, CAPRIN2, CARNS1, CATSPER3, CBLN1, CCAR1, CCDC136, CCDC62, CCDC92, CCNG2, CCNY, CCSER2, CCT3, CCT7, CCT8, CDH17,
CDH18, CDKL1, CDR2, CEBPD, CEP295, CFAP20, CFAP47, CFLAR, CGA, CHCHD10, CHCHD2, CHD1, CHGA, CHGB, CHMP2B, CHN2, CHRNB3, CIZ1, CKB, CKMT1A, CKMT1B, CLCA4, CLCN4, CLDN9, CLEC18B,
CLIP3, CLN3, CLP1, CMPK1, CNBP, CNIH4, CNNM4, CNTN1, CNTN5, CNTN6, COA4, COPG1, COPS2, COPS4, COQ5, CORO7, COX16, COX17, COX18, COX6B1, CPA5, CPLANE1, CPLX1, CPLX2, CPLX4,
CRB1, CRB2, CRHR1, CRYL1, CSDE1, CSE1L, CTNNA1, CTSC, CWC15, CYB5D1, CYBC1, CYCS, CYP26B1, CYTH1, DAD1, DAO, DAPK1, DBNL, DDIT4L, DDX10, DDX25, DDX46, DEPDC5, DGKZ, DIPK2A,
DIS3L2, DKK1, DLG2, DLG4, DMTF1, DNAJC5, DOC2A, DOLPP1, DPF1, DPH5, DPM1, DPY19L3, DRC11, DROSHA, DTX3, DUSP11, DYNC1LI1, DYNLL1, EDNRA, EEF1D, EFCAB3, EIF1AX, EIF1B, EIF2A, EIF3K,
EIF4E3, ELAVL2, EPM2A, ERBIN, ERCC1, ERO1B, ESYT3, ETFB, EVPL, EXD3, EXOSC3, FADS1, FADS6, FAIM2, FAM171B, FAM174A, FBXO15, FBXO2, FDFT1, FGA, FGF1, FGF5, FGFR2, FGFR4, FGGY,
FIBP, FKBP7, FLRT2, FLVCR2, FN1, FNBP1L, FOLR2, FRMD3, FSCN2, FTH1, FYB1, G6PC2, GABARAPL2, GABBR1, GABBR2, GABRA1, GABRA2, GABRA6, GADL1, GAL, GALNT13, GAMT, GARNL3, GAS7, GATC,
GCAT, GCNT2, GDF6, GEMIN5, GET3, GGPS1, GH1, GHRHR, GHSR, GIPC1, GJA1, GJB3, GLI3, GLRA2, GNB5, GNG13, GNG3, GNG5, GNRHR, GPATCH11, GPR179, GPR37L1, GPR50, GPR83, GRB10,
GRIA1, GRID2, GRID2IP, GRIN1, GRIN2A, GRIN2B, GRM4, GRPEL2, GSTA4, GSTK1, GTF2H2, GTF3C6, GZF1, H1-3, H2AZ1, H4C1, H4C11, H4C12, H4C13, H4C14, H4C15, H4C16, H4C2, H4C3, H4C4,
H4C5, H4C6, H4C8, H4C9, HAGHL, HAPLN2, HAUS3, HDGF, HIF3A, HILPDA, HMG20B, HMGB1, HMGCLL1, HNMT, HNRNPA1, HNRNPA1L2, HNRNPC, HNRNPH1, HPCAL4, HS6ST1, HSP90AA1, HVCN1, HYAL4, HYOU1, IFI6,
IFNA1, IFNA13, IFT122, IFT46, IGF2, IGSF1, IL15, IL16, IL36A, ILK, IMMP1L, ING4, INPP5J, INSIG2, IRAK1BP1, ITGB4, ITM2B, ITM2C, JAML, JKAMP, KAT7, KCND1, KCNJ10, KCNJ3, KCNJ5,
KCNJ6, KCNK10, KCNK9, KCNMA1, KCTD14, KHDC1, KIF15, KIZ, KLHL2, KLHL8, KNDC1, KRT222, KRT72, KRT83, KRTAP22-1, KRTAP5-2, KTN1, KY, LACTB, LAMC2, LCMT1, LCN1, LDAF1, LDLRAD3, LETM1,
LHB, LHX1, LILRA4, LMBR1L, LMTK1, LPIN1, LPL, LRIT3, LRP6, MACROH2A1, MAD2L2, MALSU1, MAN2C1, MAOA, MAP2K5, MAP3K4, MAP4, MAPK13, MAPK15, MAPK4, MCEMP1, MCF2L2, MDGA1, MDH1, MEAF6,
MED13L, MED22, MET, METTL6, MGAT3, MGST3, MMAA, MOAP1, MORC2, MOV10L1, MPP1, MRO, MRPL13, MRPL33, MRPL42, MRPS18B, MRPS21, MRPS33, MRTFB, MSH6, MSRA, MSTO1, MTCL1, MTCL2, MTOR,
MTUS2, MUS81, MYH2, MYO15A, MYRFL, NACA, NACA3P, NAF1, NAGK, NAP1L1, NAP1L5, NAPG, NAT10, NCOA3, NCOA6, NCOR2, NDRG2, NDRG4, NDUFA13, NDUFB1, NDUFB8, NDUFB9, NDUFS3, NDUFV1, NDUFV3,
NEURL2, NEUROD1, NFKBIA, NFKBIZ, NFU1, NGFR, NINL, NIPBL, NMU, NNAT, NOS1, NOVA1, NPC1, NPM2, NQO2, NRBF2, NRBP2, NREP, NRG1, NSF, NSMAF, NSUN7, NTAQ1, NTF3, NTNG1,
NUDC, NUDT18, NUDT4, NUP54, NUPR1, NUTF2, OCIAD1, ODAD2, ODF2L, OGN, OLA1, OR10J1, OR12D2, OTOR, OTUD6B, OTX2, OXCT1, P2RX2, PAPLN, PAX5, PAX6, PCBP3, PCDHA10, PCDHAC2, PCSK6,
PCSK9, PDCD5, PDCL, PDZD11, PEBP1, PENK, PEX14, PGK1, PGRMC1, PHACTR1, PHC2, PHF3, PHKG2, PHLDA3, PHOSPHO1, PHYHIPL, PI16, PIGK, PIGP, PITHD1, PIWIL4, PLAGL1, PLEKHB2, PLEKHG4, PLK5,
PLXDC1, PMF1, PNMA1, PNMA2, PNPLA6, POLD2, POLG2, POLR1D, POLR2G, POLR2L, POLR3H, POMC, POMT2, POPDC3, POU1F1, PPFIA4, PPM1K, PPP1CB, PPP1R17, PPP1R7, PPP2R3C, PPP4R1, PPP6C, PPT1, PRB4,
PRDX2, PRDX5, PRKAR1B, PRKAR2A, PRKCQ, PRODH, PRRT1, PSMA6, PSMC1, PSMC5, PSMD4, PSRC1, PTCHD1, PTGES3, PTH1R, PTN, PTPN12, PTPN23, PTTG1, PTTG3P, PVALB, PYDC1, QDPR, QPCT, QPCTL,
R3HCC1L, RAB10, RAB11B, RAB11FIP3, RAB27A, RAB3A, RAB8A, RAB8B, RAB9B, RACK1, RAD21, RALY, RAN, RAP1GAP2, RASD1, RASSF2, RBFOX3, RBM25, RBM48, RCN1, RDH12, RFX3, RGN, RGS9BP, RHBDD2,
RHBDL3, RHBG, RHOC, RIPOR1, RLF, RMP64, RNF113A, RNF168, RNF180, RNF25, RNFT1, RNPC3, RPL10A, RPL19, RPL23, RPL24, RPL26L1, RPL27, RPL28, RPL29, RPL30, RPL31, RPL32, RPL36A, RPL37,
RPL37A, RPL39, RPL7A, RPLP1, RPLP2, RPS15A, RPS20, RPS23, RPS24, RPS26, RPS29, RPS3, RPS3A, RPS6, RPS6KA6, RPS6KL1, RPS7, RSBN1L, RSKR, RTN4, RTRAF, RUNDC3A, RUVBL1, RYR2, S100PBP,
SAMD9, SAMM50, SAR1B, SARAF, SCARB2, SCD, SCFD1, SCG2, SCG3, SCG5, SCGN, SCRN1, SEBOX, SEC11C, SETD2, SEZ6, SEZ6L2, SF1, SFI1, SGMS1, SGPL1, SH3BP2, SIRPD, SIRT7, SLC12A4,
SLC16A3, SLC18B1, SLC1A3, SLC25A21, SLC25A23, SLC25A28, SLC25A43, SLC26A10P, SLC35B1, SLC35E2A, SLC35E2B, SLC35F1, SLC35G2, SLC38A11, SLC46A3, SLC47A1, SLC4A1, SLC4A10, SLC50A1, SLC6A12, SLC6A15, SMDT1, SMPX, SMYD4, SNAP91,
SNCAIP, SNRNP200, SNRPB2, SNRPD1, SNRPE, SNRPN, SNUPN, SNX18, SNX2, SNX3, SON, SPEG, SPEN, SPIN1, SPOCK1, SPP1, SPRY3, SPTBN5, SRCIN1, SRRM4, SSBP2, SSBP3, SSH3, SSR3, SSX2IP,
ST8SIA3, ST8SIA5, STK35, STRAP, STXBP5, SUMO2, SUN1, SURF4, SYNE1, SYNGR1, SYNJ1, SYPL2, SYT14, SYT15, SYT2, SYT4, TALDO1, TARS1, TARS3, TASOR, TCEAL2, TCEAL4, TCEAL7, TEF, TENT4A,
TEP1, THRB, TIMP4, TLE5, TLR4, TMCC2, TMEM120B, TMEM132B, TMEM14A, TMEM179, TMEM182, TMEM222, TMEM229B, TMEM44, TMEM9, TMOD2, TMSB4X, TOE1, TOM1, TP53BP1, TPI1, TPPP3, TRADD, TRAF2, TRAK2,
TRAPPC2L, TRAPPC4, TRAPPC9, TRHR, TRIM52, TRIM67, TSEN54, TSPAN13, TTBK2, TTC8, TTC9B, TTLL7, TTYH1, TTYH3, TUBA1A, TUBA4A, TUBB, TVP23B, TXN, TXNDC9, TXNL4A, UBE2Q1, UBE4B, ULBP1, UNC13C,
UQCC1, UQCC2, UQCRQ, UROS, USP31, UST, UTS2B, VAMP2, VARS2, VBP1, VCP, VDAC1, VIPR1, VMA22, VN1R1, VPS25, WDR83OS, WFDC9, WIPF2, WSB1, WSCD2, YPEL4, YWHAH-AS1, ZBTB33, ZBTB39,
ZC4H2, ZCCHC12, ZFP2, ZFR, ZFYVE21, ZFYVE28, ZIC1, ZIC4, ZNF12, ZNF195, ZNF273, ZNF28, ZNF350, ZNF354B, ZNF365, ZNF417, ZNF454, ZNF471, ZNF497, ZNF512, ZNF521, ZNF565, ZNF567, ZNF574, ZNF577,
ZNF593, ZNF638, ZNF684, ZNF688, ZNF708, ZNF765, ZNF846, ZNF860, ZP2, ZSCAN4
